abnormal synaptic physiology
Mus musculus, Mouse Genome Informatics, Mammalian Phenotype annotations of single-gene genotypes

any functional anomaly of the membrane junction site of a nerve cell to a target cell, such as another nerve cell, an effector cell, or a sensory receptor cell; transmission of nerve impulses may be mediated by chemical or by electrical means

Identifier: MP:0021009
Synonyms: abnormal synapse physiology
Parent terms: is a abnormal nervous system physiology
Child terms with annotated genes: abnormal synaptic transmission (1069); abnormal synaptic plasticity (74); impaired synaptic physiology (50); abnormal synaptic vesicle endocytosis (1)
Further genes annotated only to more specific terms: 1072

Genes whose perturbation gives this phenotype (4):
- Slc7a10 (solute carrier family 7 (cationic amino acid transporter, y+ system), member 10): Slc7a10<tm1Dgen>/Slc7a10<tm1Dgen> PMID:17432963
- Trap1 (TNF receptor-associated protein 1): Trap1<em1Iimcb>/Trap1<em1Iimcb> PMID:39333440
- Ca1 (carbonic anhydrase 1): Car1<tm1.1Nju>/Car1<tm1.1Nju> PMID:37013604
- Mir501 (microRNA 501): Mir501<tm1Rchen>/Y PMID:35984881
